Organism: Homo sapiens
Source: DISEASES (Jensen lab), knowledge channel; confidence from 1 to 5

Genes annotated directly (1):
- ARSL (arylsulfatase L): confidence 5, MedlinePlus

Term: X-linked chondrodysplasia punctata 1
A chondrodysplasia punctata that is characterized by maxillary hypoplasia, stippled chondrodystrophy, flat nasal tip and short columella, and that has material basis in a mutation in the ARSE gene on chromosome Xp22.
Identifier: DOID:0060292
Synonyms: ARSE-RELATED DISORDERS; ARSL-RELATED DISORDER; arylsulfatase E deficiency; Brachytelephalangic Chondrodysplasia Punctata; CDPX1; chondrodystrophia calcificans congenita
Parent terms: is a X-linked recessive disease; is a chondrodysplasia punctata
